Organism: Mus musculus (genes given as human orthologs)
Source: Harmonizome dataset Allen Brain Atlas Adult Mouse Brain Tissue Gene Expression Profiles
Set type: tissue
Association: gene-tissue associations by differential expression of gene across tissues
Measurement: gene expression by in situ hybridization

High expression (893):
SMAD5, NAPEPLD, PUSL1, CLEC1B, IFNE, RSBN1L, EFCAB9, AMHR2, CDH1, LY96, SPEF2, SEMA6C, UCN3, GPR50, KRT8, RDH14, CFAP45, RS1, FCRLA, ANGPT1, MARCHF7, NDUFAF8, NEU2, EDNRA, CAMSAP1,
SIGLECL1, DISP3, TTLL8, CCNC, OTP, AFP, COMMD8, TRIM45, OXT, MAPK15, TBCK, CAPRIN2, CREB1, TEX44, GPR101, SWSAP1, BAHCC1, DNAJB9, CEP170, TMX4, TMX1, QPCTL, HUWE1, ART5, NPHP3,
RPL10, APOA5, ERN1, GRTP1, FOXD4, C5, DYNLT4, KDELR2, CNGA4, ATG4A, CD93, MUC15, EEF1D, ARHGAP4, NKTR, DNAH9, CCDC180, KDM5A, MAK, PLCD3, HYOU1, RPL31, TCF3, ICA1L, GOT1L1,
CCDC82, SPATA24, ZNF558, AMY2B, DAPL1, BNC1, MLST8, LRRC36, TMEM222, CD38, GPLD1, DNAH1, MZF1, VAX1, FKTN, CLCA2, ALDH4A1, ECE2, NPB, PYROXD2, SLC37A1, PGD, FAM20B, EXOC3, SFXN1,
MESD, C14orf39, COL22A1, ACADSB, ZSWIM2, KCNMB1, CYP2J2, BLTP1, MAGEH1, LMBR1, PRPF4, ITGB3, GJA1, ZNF519, SIM1, TSPAN32, GRAP, EXOSC6, ARL4A, KCTD10, RPN1, XBP1, KLHDC8B, SLC25A13, TRA2B,
CLIP2, ZDBF2, MEMO1, TMPO, ATE1, TENT5A, IQCB1, AHCY, PRRT4, FHL1, YY1, PDXK, FIGN, RBM14, SAMSN1, PSEN1, CEBPA, HSPA5, ARHGAP27, CSF1, CFAP52, ACSM5, OR8H1, NTSR2, ASL,
MICOS13, FRAT1, TMED3, BLOC1S2, TM7SF3, SPCS2, ZNF280D, PRMT1, EED, ADGRE5, PROM1, SLC5A12, PNMA5, IFNLR1, SPTLC3, GART, MYEF2, AOAH, YOD1, BCL2L14, SULT6B1, PLA2R1, ALOX15, CNN2, MYD88,
ATP13A5, DICER1, PTP4A2, ZNF25, MTNAP1, RCN2, ERP29, XIRP1, NMUR2, LIMK1, ALG6, CUTC, GNAT1, RGS5, GTF2H3, CADM1, AIDA, MTERF3, TBC1D8B, SLC35B1, HM13, C1orf54, MFSD2A, MYOCD, SNAPC3,
LAPTM5, PLD3, HESX1, DNAJC11, OPRK1, KCNK7, PRPF19, GNS, KLK12, CLDN5, SST, ANKRD65, PABPN1, DYNLRB1, DNAI3, CYP21A2, FGFR3, PCDHA11, AVP, AGPAT1, GLG1, CSPG4, MDC1, TRO, POU5F2,
NUP205, CALCR, RPL35, TIAL1, HSPA13, ASTN1, INTS8, ATP13A4, RGS11, OR4Q3, KCNQ1, ARMCX1, MRGPRE, CGREF1, SPINK5, MAGOHB, THSD7B, ADRA2A, SLC13A5, ZNF830, HAP1, RXFP3, RSPH3, TIA1, HMBS,
SNTB2, SLF1, B3GNT1, FIS1, GSX1, DYNC2H1, GLB1, GNL3L, OIT3, CFAP43, USP22, ZFP57, ESR2, ZNF667, ADGRG1, MBD6, BTLA, FBXO10, ITIH3, PSMB4, CCDC78, NGB, SURF4, WSB1, BTNL2,
C1D, GPR17, SPRYD7, TMEM9, PGRMC1, SARAF, LOC728763, FXYD6, NTPCR, VSIR, CSF3R, SLC35A4, ORMDL1, CLCN5, TRPV2, SLC13A1, PPP1R14C, SLC7A1, AATF, MRGPRX3, ANKRD1, PDGFRA, ZIC4, UGT2B7, SEC61B,
P2RX1, SGMS1, FAM120C, RING1, CSN2, ZMYM3, CTLA4, ECI2, NR5A1, VKORC1L1, ELF1, HNF4G, CTNNA3, SPINT2, FOXJ1, LRIT2, BEX1, GYS2, SNORC, CPA4, PCSK1, PRPF6, SRP72, RPN2, UFL1,
PCDH18, TAF4B, RBM5, CASP6, TTC12, NDUFA5, PMCH, CDH5, LBX1, DCAF7, RAB9A, CFAP54, SRCAP, GREB1, CHID1, BCL3, ANKRD2, GDPD3, KCNA5, PRELID1, PYGL, CFAP100, SRPK3, TPMT, LRRC46,
BIRC3, MRRF, EDC4, ASB15, FEZF1, PPP1R18, TMEM175, CBX7, CRTC3, ENDOG, PLXDC2, POLDIP3, KIAA1328, IL15RA, SLC17A9, TRAM1L1, CHRM5, LSM12, N4BP2, TRMT1, CLPP, ASNSD1, LRRC15, SHC1, N4BP1,
GPX3, DTYMK, AGBL2, NNAT, ULK3, RCN1, GPR171, DNAH2, SAMD14, NKAPD1, MRNIP, RAB9B, SLCO6A1, NIPSNAP1, IFT172, SLC29A3, PSMD14, GET1, GALR1, PPWD1, DOK2, FRMPD2, AS3MT, MTIF3, ACAP1,
METTL25B, REST, ITGA2B, IL36R, ZMYND15, EPO, UMPS, TRAF3IP2, TMEM176B, RDH10, WDR86, SPAG7, UQCC2, GPR3, SNX14, SLF2, ARHGEF40, SEC61G, SOX2, CRYL1, FSCN2, POT1, CDK5, GALNT5, RRP7A,
ADAMTS12, CBLN4, NONO, TARBP2, FLT3LG, PIGV, MYCBP2, MAFK, PEX12, SLC33A2, LRRC72, ZMYM5, C5orf34, IPO9, TLL1, RTL5, MAP2K3, AASDHPPT, SPAG16, ADAM21, OR5AR1, ZSCAN20, TWIST2, PUS7, MAGEL2,
IFT70A, ADH4, HSP90B1, PDIA6, RRM2B, PRSS37, SMARCA5, SSR4, ATOH1, CD99L2, CAPN6, STARD3NL, HMMR, ANKRD24, AKAP8, PACC1, TERB1, POPDC3, PNPLA1, NFATC3, RNPC3, LY6G5B, NYNRIN, RPS3, TMEM212,
SAR1A, KLKB1, NFRKB, TMOD3, PSPN, MAN2C1, PRKD3, RBBP6, RPS6KA4, PTBP1, PGLYRP3, ASCL2, SSR1, CTXN2, ATXN7L3B, PCDH17, DHRS9, PDCL3, CCR4, TNFRSF8, BBX, C16orf54, FNDC9, NPEPPS, TSPAN10,
RHBDD1, CLCN7, TSLIG2, UNC80, SPATA46, DOP1A, MORF4L1, PKD2L2, GFI1, ASPM, GLP1R, EPB41L4A, ALDOB, MST1, SNAPC1, CFAP206, PRR23A, MAP3K21, RPS12, SENP7, DDX50, GTF3C2, GRM6, LRFN5, GPR146,
RAD54B, ADAMTS1, HOOK2, CDH4, DPH2, TMEM41A, GSK3B, ABCD1, SPMAP1, GEM, PRPF3, CDC14B, DOHH, NLRC4, CERS4, GABRQ, SNX22, BUB3, MAP1S, C4orf33, SWI5, CR2, SLC41A1, CLK1, HCRT,
RUFY4, MOSMO, CASP4, CCL24, ATIC, NEU4, OVGP1, GUF1, LOC730159, NALCN, GALR2, CASKIN1, BRWD1, PAM, ARHGAP19, LY6H, RPS15A, GALNS, ACVRL1, ZNF267, SCNN1A, ZCCHC18, LFNG, SLC7A5, FGFRL1,
MCFD2, TTC27, HACL2, BMP10, CR1L, TNPO1, MSLN, CEP112, SLC6A19, PITHD1, ILK, LAMA4, ODAD4, COQ8B, CPSF7, ACADVL, DPYS, CSPP1, PRMT2, ITGA8, IL27RA, MAT2A, ANKRD23, DDR1, TACR3,
ZMYM4, ARMC10, KMT2E, RNF215, NCAM1, VTI1B, AMT, CAPN10, RAC2, GNL3, STARD4, KLHL36, KCNH6, TH, OR11H6, DERL1, ZC3H14, TMEM119, MRGPRX2, E2F5, DNTT, DUSP22, FMO2, PCSK1N, DNAJC10,
GABRG3, PGRMC2, IFT27, ESR1, OSBPL1A, ATP8A1, NHEJ1, CYYR1, NLRP3, OR56A3, RHBDD2, DKK2, EPHB3, ALX3, SLC44A2, SLC39A11, HDAC6, RXFP2, PRKACB, NLGN2, AKR7A2, F8, CDH16, DONSON, ELP2,
MKLN1, FER1L5, MMP20, ZNF407, GRIK1, CERS5, FAH, ADISSP, SGSM1, RPS2, ZSCAN21, SETD5, LONRF3, DISC1, THAP4, POLE, SSR2, AGMO, MINDY4, UTS2, GKAP1, NEMP2, PPP6C, PLPP7, LCA5,
MOV10, RAB3B, RNASE9, TP53BP1, NTAQ1, POC1B, CPB2, TMEM54, STX3, ILF3, ATG2B, FADS2, FXR2, P2RY6, CIMAP2, TAGLN2, HCN3, RFTN1, FAM174C, PCDHA10, PTPRH, GPS1, GSTM1, TP53, CDK4,
SCN3A, DHX40, P3H3, TSLP, TRHR, GLB1L, PTH1R, HINT2, VPS33A, DNAH5, CCL17, TERF2, C19orf44, ARVCF, CD300C, A3GALT2, PRKRIP1, CANX, DLK1, GDPD2, SLC49A4, CREB3L2, GLYR1, CHORDC1, GPM6A,
SP4, GNAI2, LINS1, LSM3, GAL, SLC9A3, CYP4F22, FAR1, N4BP2L1, DEPDC1B, FLCN, NPBWR1, NHLRC3, ASB4, RPL11, PDSS1, PPM1M, NENF, OTOS, TAF9B, BCAM, PYY, ZMYM6, USP11, MAJIN,
GABRG1, TNNT2, CRH, AGBL3, KLHL18, EIF3I, FBXL2, ABAT, GP1BB, ATAD5, CACFD1, DNAJC17, AK2, GLT6D1, TOM1, REV3L, NRSN1, CHD8, SRFBP1, LCMT2, ATG5, BAIAP3, LAMP3, A1BG, ABCB4,
CRB1, CLPSL2, TEKT4, GPALPP1, TKT, AVPR1A, SEC61A2, CD300LB, IGSF1, CTDP1, SND1, DYDC2, TAS2R41, ACADS, ZFYVE27, WTIP, TMEM126A, NSG2, RPL30, ERO1A, DAP, TSR2, COLEC10, GGNBP2, UBE2H,
HTR2B, LIPT1, PPAT, PCBP4, TLL2, LOC100507656, TMEM164, SCAP, SAP18, NT5E, ACVR2B, CMTR1, HEATR1, SUSD3, ALDH3A1, NIPAL3, GLRA2, TMEM273, ZBTB26, DOCK6, DPY19L4, PLEKHA8, PNMT, UCP1, SLC5A9,
TBK1, CARTPT, BANK1, LOC728392, SZRD1, ZFP64, ZNF605, CLCA4, ZNF35, NR0B1, AKT1, DDX3Y, ITGB1, CD163, ZKSCAN3, SYT4, RRM1, SUMO1, ATPAF2, SBF2, LGALS12, CTSS, BMP4, KIF26A, FGF23,
MC4R, ASCC3, CAPS2, B4GALT4, CCER1, PRR16, PIERCE2, TRH, CERT1, USP37, GP2, NLGN3, BHMT2, ARHGAP36, DEDD, SIN3B, SRD5A1, SASH3, GPR141, MS4A8, KCTD20, RNF7, TM2D3, DUSP11, CASD1,
HNRNPH3, CAAP1, PDIA4, EMP1, ALG9, FBXL13, FCGR2B, MNMIP1, BSCL2, EPCAM, EPB41L4B, POLE3, FAIM2, L1CAM, SOX17, SAV1, TCEA2, AKAP1

Low expression (692):
GPR150, LRRC56, SERTAD3, MAGEB18, STAB2, NETO2, PRKD2, CCDC174, GP9, TBC1D22A, DEPDC1, MMP2, DNAI1, DIO3, PRXL2C, FAF1, SAXO4, PGAP3, PSD4, TIPRL, IKZF5, ATG14, HYAL2, APOBEC2, ZBTB43,
ACTL7A, MARK2, SLC37A4, MLXIP, KLHL31, HOXB9, CLIP1, SLC30A8, KLHL27, PLPP6, PLSCR5, MAMDC2, FBXW9, MAGEA10, OR2C1, SLC4A10, CLN8, AHNAK2, HAPLN1, ARL6IP6, GTF2E2, TSLIG3B, MFSD8, KIF17, TFDP2,
FKBP7, DHPS, TRDMT1, PABPC1L, GINS3, ORC1, TPX2, PRKAG3, BRI3, CD226, ZNF22, VTI1A, GUCA2A, TIMM21, REN, CACTIN, RAB11B, SEMA3E, ACOT1, CCL13, SLC22A25, KRT76, SLC36A3, UBAP1, HARBI1,
HOXD1, LRRK1, CELA2A, ACBD6, CDX4, VNN1, CLEC12B, CBY2, DNA2, MYOC, OTC, B3GNT4, GBGT1, UBE2B, TUSC1, PXMP4, C16orf86, HLTF, FANCA, LACTB, CD2, NR6A1, WDR44, TCEAL5, POP1,
TOB2, SLC7A2, IFT20, ZIK1, KLC3, ZBTB11, RBAK, ERF, GDNF, RTF2, ERI2, CFAP70, COPS9, RNF182, TBP, F13B, ARHGEF19, ALG1, SLC13A4, KCNAB3, PORCN, PLIN3, DPP7, MCU, CYP27B1,
POLR2H, ZNF316, LCP2, ENO3, RANBP17, ESCO2, HSPB1, PDZD8, FBXL14, ZC3H4, SMAD3, GML, ABCD2, IRF2, IRF4, ZAR1, NOL8, GPR18, ZBTB18, CPN2, ASGR1, PLK1, GPHB5, POLR3G, TNFSF4,
RBIS, NUMB, PRM3, CD14, ZDHHC3, INSM2, LAMA5, UTS2R, AP5Z1, INTS6L, PLEKHO1, HMGCL, ESF1, MCM5, OAZ3, DIRAS2, SEC14L4, ADRA1D, ANKRD33B, TMEM42, TTC23, MANEA, INSC, CCNI, SEPTIN12,
ZNF469, ATG4C, OVOS2P, ARHGAP15, EPOP, IL11RA, GPR152, PTPRE, MZB1, ACTRT2, IMP3, RECQL, SLC25A21, STAT5A, ZWILCH, LALBA, FITM2, NTNG2, MICOS10, APAF1, SSC4D, PIGC, GCDH, TNNI2, ZFAND1,
HOXD12, GNA13, HSD17B1, KRT71, NCF1, KCNN3, CDC42BPB, EXOC2, COL8A1, PDGFB, TGFBR3, BLZF1, TRIAP1, CYB5D2, ECM1, NDUFV1, SNAP23, MAN2A2, TMC5, CEP76, CCDC93, CKM, SKIC3, DOK4, PGAP6,
ACTA1, SNX17, JAKMIP2, TMEM170A, HNRNPH2, C9orf43, GATA6, NPM2, TK1, SUGCT, CYP2S1, C8B, TGS1, MIEF1, FUT1, MUTYH, KCNK6, TRAF3, MKNK2, FBXO40, MZT1, STX19, CCR1, HOXC8, HAUS3,
MTPAP, APOA4, SMAD6, RAB23, ATP2A2, NXN, PSCA, CTBS, MAP7D1, RBPJ, CCDC157, SCN4B, ACOX2, DDX20, MAN2A1, TRIM38, SYNGR4, OSTF1, ASPRV1, ZNF710, ENTPD7, NPR3, FBXO27, IGFBP6, SYTL1,
LRRC14B, NLRP6, ZNF322, PLA2G4B, PHLDA2, VMP1, MRPL41, DCP2, HSPB6, ECRG4, ARAP3, SNF8, EIF5B, DUSP28, EPG5, MICU1, RIPK1, ATP5MF-PTCD1, RAD52, SLC60A2, TMEM81, SLC19A3, CCR7, FBXO2, PYROXD1,
PIBF1, UBQLN3, HAUS7, B4GALNT3, OR1L8, SHB, SCMH1, C6orf163, MYO5B, MINDY2, SFTPD, ST8SIA5, LOC101928761, THEM6, MBLAC2, TNFRSF25, LOC646862, TMEM69, ZFTRAF1, WASF3, HYKK, ADGRF3, DEF6, KNL1, CLIC3,
SCGB1A1, NIPBL, TMEM87A, KCNJ11, DMRT2, NKPD1, SIAH3, LRP12, ABLIM2, NAPRT, RNASE1, CCDC85B, KATNIP, C1QTNF5, CRISPLD2, PFKFB1, SLCO5A1, SYNDIG1L, MAB21L3, FAM163A, BRPF1, ACTC1, COL14A1, PEX5L, CNKSR1,
MYRFL, MAP1A, TFIP11, XYLB, TMED7, BMP5, ABHD17A, PABPC1, EFL1, RAB32, TLX3, POFUT1, DUOXA2, ARHGAP10, FPR2, TEX12, RABGEF1, MAX, UEVLD, WDR70, MRPL55, PSRC1, CYREN, CACNB4, RBM20,
NKAIN1, TEP1, SHARPIN, S100A14, ZBTB45, POLR2J, CYTH1, POLR3GL, LDHC, SIAH2, TAF2, ZNF317, TRNAU1AP, LRRN4, XPOT, VSIG1, SLC28A1, C9orf50, CD7, ATP2B2, TMEM177, ARID4B, TMEM135, TAS2R38, RNF157,
ZNF282, PTCHD4, ATP6V0D2, CLMB, SEPTIN6, HDLBP, MRGPRX1, BUB1, SLC25A53, MBD1, ZSCAN12, ECSIT, RAP1GAP2, CELSR2, NFAT5, SFTPA1, ABCB8, COQ8A, GLRX3, PROS1, NIF3L1, ORC6, CLDN18, HOXB5, CEP85,
LGI2, HSPB2, H3C8, UBE2W, BMP6, SF3B5, CLEC4F, KAZALD1, RXFP4, LIG4, OR6B1, WARS2, ECM2, OSBPL7, FFAR3, RBM28, FAM111A, ANKRD12, MRO, GPR157, C19orf67, KLHL6, INSYN1, RGL3, LYSET,
DAZ2, SOCS4, TMEM140, KCNC3, FLNC, CD40LG, STMND1, ATP8B1, DOK1, PSENEN, SUCLG2, PLEKHD1, POLR2E, PIGA, SLC7A6OS, GDF7, USB1, TDRP, MSH3, BRCC3, NR4A2, ZFYVE9, PACRG, RGS6, FLT4,
PSMD10, DDX49, PURB, UPK1B, RBPJL, AQP11, IQGAP3, IPPK, FAM219B, RBPMS2, TCF20, CREB3L4, CDKN3, R3HCC1L, NCF4, SCN1B, CAMK2G, TTC9, SUN2, KRT82, SPATA3, TAAR2, SYCE2, AK9, SLC25A37,
IL12B, HOXD9, NDUFS4, SYCN, ORAI2, RNF126, RTL4, TRAK1, CALHM4, BIN1, RUNDC1, FOXRED2, GPR143, BORCS8, MCC, PRADC1, BZW2, ELOA, LPCAT4, TMEM116, DMGDH, POU2F3, G0S2, ACY3, SLC25A5,
ZNF526, LRRC39, MYBL2, KCNA1, TMEM230, RPA3, EPPK1, NPPC, HPD, PRAM1, GLT8D2, MARCHF10, POLR1B, EGR2, TAX1BP3, BACC1, SCX, LRBA, RNMT, CENATAC, URB2, MRE11, UBE2G1, CHIT1, LTB,
TEX47, OLIG2, TBX19, PEX26, S1PR4, HFE, DELE1, KCTD5, DPPA5, ATXN7L3, TALDO1, CCDC102A, MYO6, DHDH, LYPLA2, HEATR3, AIF1, URB1, BCL2L15, SEC14L3, ITGB4, CSRNP1, MIB2, SPRY3, TCF19,
CCDC14, KIAA1614, BOLA3, PGCKA1, YIPF1, ULK4, TOMM34, SOFU1, SMCR8, SACK1F, BFSP2, BHLHA9, DHX38, ACTR6, ACTG2, PCDHGA6, ANKLE1, PEX16, SRPK1, ERICH6B, STAT4, RPF1, DNAJC28, AADACL4, ATP5MJ,
TSLIG3A, TIPE2, TRMO, F2RL3, COQ6, CARNS1, ANKRD33, LPXN, C8orf82, MKKS, ITPKA, YEATS4, LAS1L, MRPL46, HORMAD2, GGT6, TMEM106A, GAPDHS, SORT1, PFAS, PCDHAC2, FBXO31, PUS10, LYSMD1, SPAG9,
MPP7, MOCOS, ANKRD53, ANKIB1, LIN54, ETV3, CYP2R1, RBM26, BRAF, CADM3, CGAS, C2CD3, SPTY2D1, CPN1, C19orf18, ARAP2, AMDHD1, BRAT1, KLHL41, LRRC20, TTC21B, CPS1, HERPUD2, C11orf52, TMEM102,
A4GNT, DDX27, SLC26A9, ABCC1, KRT25, UNC50, RASSF6, PIGG, TIRAP, SLC7A8, ETV1, ADCY9, STARD8, SUZ12, SCFD2, TRAF2, MAP1LC3B, S100A5, SLC16A1, RASA3, TBX22, CUL2, KCNG4, ZC3HAV1L, PIP4K2A,
SOAT1, H1-0, PLEKHG4, TWIST1, TSEN54, DAZAP2, KCNA3, SESN2, THOC2, LYSMD2, DBP, SAMD10, DFFA, SLC7A14, WDR31, BTBD10, C1QTNF12

Gene set: paraventricular nucleus, peduncular or principal part
